# DLEU2 (deleted in lymphocytic leukemia 2)

Organism: Homo sapiens
Source: LncTarD

Positively regulated targets (10):
- E2F7 (E2F transcription factor 7): Esophageal cancer, ceRNA(miR-30e-5p), prognosis;cell migration(+);cell invasion(+);cell proliferation(+);apoptosis process(-); PMID 31884338
- EZH2 (enhancer of zeste 2 polycomb repressive complex 2 subunit): Endometrial cancer, epithelial to mesenchymal transition(+);glycolysis(+); Hepatocellular carcinoma, viral replication(+); PMID 34174909, 32114505
- HK2 (hexokinase 2): Endometrial cancer, ceRNA(miR-455), epithelial to mesenchymal transition(+);glycolysis(+); PMID 34174908
- miR-15a-5p: Chronic lymphocytic leukemia, host, cell proliferation(-); PMID 19591824
- miR-16-1-3p: Chronic lymphocytic leukemia, host, cell proliferation(-); PMID 19591824
- NOTCH2 (notch receptor 2): Gastric cancer, ceRNA(miR-23b-3p), cell proliferation(+);cell invasion(+);cell migration(+); PMID 33785336
- PIK3CD (phosphatidylinositol-4,5-bisphosphate 3-kinase catalytic subunit delta): Laryngeal squamous cell carcinoma, ceRNA(miR-30c-5p), cell proliferation(+);cell invasion(+);cell migration(+);prognosis(-);AKT signaling pathway(+); PMID 32555190
- SMAD2 (SMAD family member 2): Pancreatic cancer, ceRNA(miR-455), cell proliferation(+);cell invasion(+); PMID 30838724
- SOX9 (SRY-box transcription factor 9): Non-small cell lung cancer, ceRNA(miR-30c-5p), cell proliferation(+);cell migration(+);cell invasion(+);apoptosis process(-);tumor growth(+);cell metastasis(+); PMID 31541993
- ZEB2 (zinc finger E-box binding homeobox 2): Clear cell renal cell carcinoma, ceRNA(miR-30a-5p), cell proliferation(+);cell invasion(+); PMID 28569782

Negatively regulated targets (2):
- miR-337-3p: Osteosarcoma, sponge, cell growth(+);cell proliferation(+);cell migration(+);; PMID 32196715
- MYB (MYB proto-oncogene, transcription factor): B-cell lymphoma, tumor-suppressive function(-); PMID 18708755
